# XLOC_006753

Organism: Homo sapiens
Source: LncTarD

Positively regulated targets (6):
- PIK3CA (phosphatidylinositol-4,5-bisphosphate 3-kinase catalytic subunit alpha): Gastric cancer, chemoresistance(+);PI3K/AKT/mTOR signaling pathway(+); PMID 30481766
- MTOR (mechanistic target of rapamycin kinase): Gastric cancer, chemoresistance(+);PI3K/AKT/mTOR signaling pathway(+); PMID 30481766
- EIF4EBP1 (eukaryotic translation initiation factor 4E binding protein 1): Gastric cancer, chemoresistance(+);PI3K/AKT/mTOR signaling pathway(+); PMID 30481766
- AKT1 (AKT serine/threonine kinase 1): Gastric cancer, chemoresistance(+);PI3K/AKT/mTOR signaling pathway(+); PMID 30481766
- RPS6KB1 (ribosomal protein S6 kinase B1): Gastric cancer, chemoresistance(+);PI3K/AKT/mTOR signaling pathway(+); PMID 30481766
- RPS6 (ribosomal protein S6): Gastric cancer, chemoresistance(+);PI3K/AKT/mTOR signaling pathway(+); PMID 30481766

Negatively regulated targets (1):
- Caspase9: Gastric cancer, chemoresistance(+);PI3K/AKT/mTOR signaling pathway(+);apoptosis process(+); PMID 30481766
